Organism: Caenorhabditis elegans
Source: WormEnrichr library GO Molecular Function GeneRIF
Set type: genes linked to the term through PubMed papers that mention both

Genes (9):
scc-3 hsf-1 spr-5 fcd-2 capg-1 ska-1 wapl-1 max-1 fncm-1

Set: DNA binding (GO:0003677)
